quercetin 3-O-glucosyltransferase activity
Arabidopsis thaliana, Gene Ontology annotations

Catalysis of the transfer of a glucosyl group from UDP-glucose to the 3-hydroxy group of a quercetin molecule.

Identifier: GO:0080043
Parent terms: is a UDP-glucosyltransferase activity
Aspect: molecular function
Evidence codes: IBA biological aspect of ancestor; IDA direct assay

Genes annotated directly (23):
- UGT71C3 (UDP-glucosyl transferase 71C3): enables, IDA PMID:15352060; IBA
- UGT71B5 (UDP-glucosyl transferase 71B5): enables, IDA PMID:15352060; IBA
- UGT78D1 (UDP-glucosyl transferase 78D1): enables, IDA PMID:15352060; IBA
- UGT71C2 (UDP-glucosyl transferase 71C2): enables, IDA PMID:15352060; IBA
- UGT73B3 (UDP-glucosyl transferase 73B3): enables, IDA PMID:15352060; IBA
- UGT71C4 (UDP-glucosyl transferase 71C4): enables, IDA PMID:15352060; IBA
- UGT88A1 (UDP-glucosyl transferase 88A1): enables, IDA PMID:15352060
- UGT73B1 (UDP-glucosyl transferase 73B1): enables, IDA PMID:15352060; IBA
- UGT73B4 (UDP-glycosyltransferase 73B4): enables, IDA PMID:15352060; IBA
- UGT76E11 (UDP-glucosyl transferase 76E11): enables, IDA PMID:15352060; IBA
- UGT76E2 (UDP-glucosyl transferase 76E2): enables, IDA PMID:15352060; IBA
- UGT71B8 (UDP-glucosyl transferase 71B8): enables, IDA PMID:15352060; IBA
- UGT78D2 (UDP-glucosyl transferase 78D2): enables, IDA PMID:15352060; IBA
- UGT89B1 (UDP-glucosyl transferase 89B1): enables, IDA PMID:15352060
- UGT76E1 (UDP-glucosyl transferase 76E1): enables, IDA PMID:15352060; IBA
- UGT71D1 (UDP-glucosyl transferase 71D1): enables, IDA PMID:15352060; IBA
- UGT76E12 (UDP-glucosyl transferase 76E12): enables, IDA PMID:15352060; IBA
- UGT73C6 (UDP-glucosyl transferase 73C6): enables, IDA PMID:15352060
- UGT71B1 (UDP-glucosyl transferase 71B1): enables, IDA PMID:15352060; IBA
- UGT73B5 (UDP-glucosyl transferase 73B5): enables, IDA PMID:15352060; IBA
- UGT71C5 (UDP-glucosyl transferase 71C5): enables, IDA PMID:15352060; IBA
- UGT78D3 (UDP-glucosyl transferase 78D3): enables, IDA PMID:15352060; IBA
- UGT72B3 (UDP-glucosyl transferase 72B3): enables, IDA PMID:15352060

Genes annotated directly: enables, IBA (48):
- AT1G05675 (UDP-Glycosyltransferase superfamily protein)
- AT2G29710 (UDP-Glycosyltransferase superfamily protein)
- AT2G31790 (UDP-Glycosyltransferase superfamily protein)
- AT3G21790 (UDP-Glycosyltransferase superfamily protein)
- AT3G46650 (UDP-Glycosyltransferase superfamily protein)
- AT3G46680 (UDP-Glycosyltransferase superfamily protein)
- AT3G46690 (UDP-Glycosyltransferase superfamily protein)
- AT3G46700 (UDP-Glycosyltransferase superfamily protein)
- AT3G46720 (UDP-Glycosyltransferase superfamily protein)
- AT3G55700 (UDP-Glycosyltransferase superfamily protein)
- AT3G55710 (UDP-Glycosyltransferase superfamily protein)
- AT4G14090 (UDP-Glycosyltransferase superfamily protein)
- AT4G36770 (UDP-Glycosyltransferase superfamily protein)
- AT5G05880 (UDP-Glycosyltransferase superfamily protein)
- AT5G05890 (UDP-Glycosyltransferase superfamily protein)
- AT5G05900 (UDP-Glycosyltransferase superfamily protein)
- AT5G17040 (UDP-Glycosyltransferase superfamily protein)
- AT5G37950 (UDP-Glycosyltransferase superfamily protein)
- AT5G38010 (UDP-Glycosyltransferase superfamily protein)
- AT5G38040 (UDP-Glycosyltransferase superfamily protein)
- HYR1 (UDP-Glycosyltransferase superfamily protein)
- IAGLU (indole-3-acetate beta-D-glucosyltransferase)
- UGT71B6 (UDP-glucosyl transferase 71B6)
- UGT71C1 (UDP-glucosyl transferase 71C1)
- UGT73B2 (UDP-glucosyltransferase 73B2)
- UGT74B1 (UDP-glucosyl transferase 74B1)
- UGT74D1 (UDP-glucosyl transferase 74D1)
- UGT74E2 (Uridine diphosphate glycosyltransferase 74E2)
- UGT74F1 (UDP-glycosyltransferase 74 F1)
- UGT74F2 (UDP-glucosyltransferase 74F2)
- UGT75B1 (UDP-glucosyltransferase 75B1)
- UGT75B2 (UDP-glucosyl transferase 75B2)
- UGT76B1 (UDP-Glycosyltransferase superfamily protein)
- UGT76C1 (UDP-glucosyl transferase 76C1)
- UGT76C2 (UDP-glucosyl transferase 76C2)
- UGT76D1 (UDP-glucosyl transferase 76D1)
- UGT84A1 (UDP-Glycosyltransferase superfamily protein)
- UGT84A2 (UDP-Glycosyltransferase superfamily protein)
- UGT84A3 (UDP-Glycosyltransferase superfamily protein)
- UGT84A4 (UDP-Glycosyltransferase superfamily protein)
- UGT84B1 (UDP-glucosyl transferase 84B1)
- UGT84B2 (UDP-glucosyl transferase 84B2)
- UGT85A1 (UDP-Glycosyltransferase superfamily protein)
- UGT85A2 (UDP-glucosyl transferase 85A2)
- UGT85A3 (UDP-glucosyl transferase 85A3)
- UGT85A4 (UDP-glucosyl transferase 85A4)
- UGT85A5 (UDP-glucosyl transferase 85A5)
- UGT85A7 (UDP-glucosyl transferase 85A7)
